Organism: Mus musculus (genes given as human orthologs)
Source: Harmonizome dataset MPO Gene-Phenotype Associations
Set type: phenotype
Association: gene-phenotype associations from phenotyping studies of knockout mice
Measurement: association by various assays depending on phenotype

Genes (7):
MSTN, TLL2, SGCA, CCL13, GRB10, INHBB, INHBA

Gene list: increased muscle weight
greater than average muscle weight (Mammalian Phenotype Ontology, MP_0003397)
Link: http://www.informatics.jax.org/searches/Phat.cgi?id=MP:0003397
